# 'de novo' protein folding

Organism: Drosophila melanogaster
Source: Gene Ontology annotations
Aspect: biological process
Evidence codes: TAS traceable author statement

The process of assisting in the folding of a nascent peptide chain into its correct tertiary structure.

Genes annotated directly (1):
- ninaA (neither inactivation nor afterpotential A): involved in, TAS PMID:1913822

Further genes annotated to more specific terms (3):
- CG10565 (uncharacterized protein)
- CG7484 (uncharacterized protein)
- CG7519 (uncharacterized protein)

Identifier: GO:0006458
Synonyms: nascent chain protein folding
Parent terms: is a protein folding
Child terms with annotated genes: 'de novo' cotranslational protein folding (2); 'de novo' post-translational protein folding (1)
